mRNA guanylyltransferase activity
Candidozyma auris, Gene Ontology annotations

Catalysis of the reaction: GTP + (5')pp-Pur-mRNA = diphosphate + G(5')ppp-Pur-mRNA; G(5')ppp-Pur-mRNA is mRNA containing a guanosine residue linked 5' through three phosphates to the 5' position of the terminal residue.

Identifier: GO:0004484
Synonyms: GTP:mRNA guanylyltransferase activity
Parent terms: is a RNA guanylyltransferase activity
Aspect: molecular function
Evidence codes: IEA electronic annotation

Genes annotated directly (1):
- CJI97_004578: enables, IEA
